Organism: Homo sapiens
Source: Alliance of Genome Resources disease annotations
Evidence codes: IAGP association of genotype and phenotype; IEA electronic annotation

Associated genes (1):
- GOSR2 (golgi SNAP receptor complex member 2): implicated, IAGP | implicated via orthology, IEA based on BOS1 (Sce)

Disease: progressive myoclonus epilepsy 6
A progressive myoclonus epilepsy characterized by onset of ataxia in the first years of life, followed by action myoclonus and seizures later in childhood, and loss of independent ambulation in the second decade that has material basis in homozygous or compound heterozygous mutation in the GOSR2 gene on chromosome 17q21.32.
Identifier: DOID:0111449
Synonyms: EPM6; GOSR2-related progressive myoclonus ataxia; North Sea progressive myoclonus epilepsy; PME type 6; progressive myoclonic epilepsy 6; PROGRESSIVE MYOCLONIC EPILEPSY TYPE 6
Parent terms: is a autosomal recessive disease; is a progressive myoclonus epilepsy
